GO term: microtubule severing ATPase activity
Species: Mus musculus
Database: Gene Ontology annotations
Description: Catalysis of the reaction: ATP + H2O = ADP + phosphate. Catalysis of the severing of a microtubule at a specific spot along its length, coupled to the hydrolysis of ATP.
Identifier: GO:0008568
Synonyms: ATP phosphohydrolase (tubulin-dimerizing); microtubule-severing ATPase activity
Parent terms: is a polypeptide conformation or assembly isomerase activity; is a catalytic activity, acting on a protein; is a ATP-dependent activity; is a microtubule destabilizing activity
Aspect: molecular function
Evidence codes: IBA biological aspect of ancestor; IDA direct assay; IEA electronic annotation; ISO sequence orthology; ISS sequence or structural similarity

Genes annotated directly (7):
- Spast (spastin): enables, IEA; ISS; IBA; ISO
- Katna1 (katanin p60 (ATPase-containing) subunit A1): enables, IEA; IBA; ISO
- Katnal2 (katanin p60 subunit A-like 2): enables, IEA
- Katnal1 (katanin p60 subunit A-like 1): enables, IDA PMID:22654668; IEA; IBA; ISO
- Fign (fidgetin): enables, IBA
- Fignl1 (fidgetin-like 1): enables, IBA
- Fignl2 (fidgetin-like 2): enables, IBA
